Organism: Danio rerio
Source: Alliance of Genome Resources disease annotations
Evidence codes: IEA electronic annotation

Associated genes (1):
- alg8 (ALG8 alpha-1,3-glucosyltransferase): implicated via orthology, IEA based on ALG8 (Hsa)

Disease: congenital disorder of glycosylation Ih
A congenital disorder of glycosylation I that is characterized by gastrointestinal symptoms (diarrhea, vomiting, feeding problems with failure to thrive, protein-losing enteropathy), edema and ascites (including hydrops fetalis), hepatomegaly, renal tubulopathy, coagulation anomalies due to thrombocytopenia, brain involvement (psychomotor delay, seizures, ataxia), facial dysmorphism (low-set ears and retrognathia), pes equinovarus, and muscular hypotonia and has material basis in heterozygous mutation in the gene encoding dolichyl-P-glucose:Glc-1-Man-9-GlcNAc-2-PP-dolichyl-alpha-3-glucosyltransferase on chromosome 11q14.
Identifier: DOID:0080560
Synonyms: ALG8-CDG; ALG8 CONGENITAL DISORDER OF GLYCOSYLATION; CDG1H; CDG IH; CDGIH; congenital disorder of glycosylation 1h
Parent terms: is a congenital disorder of glycosylation type I; is a autosomal recessive disease
